Voltage-gated sodium channel alpha Nav1.2 (SCN2A)
Therapeutic Target Database, literature-reported target

Gene: SCN2A
Synonyms: Voltage-gated sodium channelsubunit alpha Nav1.2; Sodium channel protein type II subunit alpha; Sodium channel protein brainII subunit alpha; SCN2A; HBSC II
Class: Voltage-gated ion channel
Function: Mediates the voltage-dependent sodium ion permeability of excitable membranes. Assuming opened or closed conformations in response to the voltage difference across the membrane, the protein forms a sodium-selective channel through which Na(+) ions may pass in accordance with their electrochemical gradient.

Drugs by highest clinical status
Investigative: aconitine (activator); batrachotoxin (activator); veratridine (activator)
